# half bridge of mitotic spindle pole body

Organism: Schizosaccharomyces pombe
Source: Gene Ontology annotations
Aspect: cellular component
Evidence codes: IDA direct assay

Structure adjacent to the plaques of the mitotic spindle pole body.

Genes annotated directly (7):
- alp4 (gamma tubulin complex GCP2 subunit Alp4): is active in, IDA (existence overlaps mitotic G2 phase) PMID:28619713
- alp6 (gamma tubulin complex GCP3 subunit Alp6): is active in, IDA (existence overlaps mitotic G2 phase) PMID:28619713
- cdc31 (centrin): is active in, IDA PMID:12857865; IDA PMID:28619713
- gtb1 (gamma-tubulin): is active in, IDA (existence overlaps mitotic G2 phase) PMID:28619713
- kms2 (protein Kms2): is active in, IDA (existence overlaps mitotic G1 phase) PMID:28619713
- mto1 (gamma tubulin complex linker Mto1): is active in, IDA (existence overlaps mitotic interphase) PMID:28619713
- sfi1 (protein Sfi1): is active in, IDA PMID:28619713

Identifier: GO:0061496
Parent terms: is a half bridge of spindle pole body; part of mitotic spindle pole body
